abolished actin cortical patch internalization
Schizosaccharomyces pombe, PomBase single-locus phenotype annotations

A cellular process phenotype observed in the vegetative growth phase of the life cycle in which actin cortical patch internalization does not occur. Actin cortical patch internalization is the process in which the patch moves from the cell surface to the inside of the cell.

Identifier: FYPO:0000746
Synonyms: abolished actin cortical patch internalisation; abolished actin cortical patch internalization during vegetative growth; abolished actin patch internalization; abolished F-actin patch internalization; actin cortical patch internalization abolished
Parent terms: is a abnormal actin cortical patch internalization

Genes whose perturbation gives this phenotype (1):
- wsp1 (actin assembly factor): wsp1delta (deletion, microscopy) PMID:21620704
